Transcription factor: ZNF584 (zinc finger protein 584)
Species: Homo sapiens
Database: ChEA3 tissue library, brain
Content: genes co-expressed with the factor in samples of this tissue

Co-expressed genes (300):
OR2B4P, RDH16, AC080002.1, RP11-305E17.4, SOFU1, RP11-307A17.2, ANKRD10, AC002542.2, RP5-1000K24.2, CCNG1P1, PKD1L2, NIBAN3, TAL1, TNFRSF9, NTMT2, ATP8B3, ZNF701, CTCFL, EFCAB3, HIGD1AP12, RP11-153M7.3, PLA2G2F, ACOXL, USHBP1, RPL7,
OR4D1, AC006026.12, CNOT9, ADGRF1, GSTO2, PFN3, ALPK1, F2RL3, SLC30A2, SLC25A15P4, HSPD1P15, ADGRE2, OLA1P3, PLIN5, MMADHC, SHISAL2A, NENFP1, IYD, TOR1AIP2, ZNF619, C5AR2, ANGPT4, PSMB5, CCL28, AC107083.1,
NCMAP, TMEM116, MOCOS, PPIE, SNX29P2, SLFN12L, SPN, RANBP17, TCF23, CFAP107, AL365202.1, TMEM236, PDK1, ACSM2A, PDE6A, GTF2IP7, ASB4, CCDC38, AMD1P4, UGT1A1, CRACR2A, ADAM3A, SNRPEP7, RP11-229P13.2, LRRC31,
KCNK6, ANAPC15, ABCB10P4, AC004076.7, CLEC17A, ANKLE1, RAD52, HCAR1, CRX, RP11-386I23.1, ZC3H12D, DZANK1, CATSPERB, ZNF716, GCSAML, AP003068.18, POTEC, ATP6V0D2, PRKY, RP11-317N8.4, RP4-635E18.9, CTD-2535P7.1, RP11-427E4.1, GYPA, IL12RB1,
BHMT2, MORN3, AC109486.1, HYAL4, PINLYP, RP11-815I9.5, MRPL42, SLC5A1, ATP5PBP1, SUCLG2P4, AL023875.1, ZNF486, THRAP3, GS1-124K5.2, KIR3DX1, GSDMA, C4orf36, RP11-616K6.1, C6orf132, KNTC1, PLAC8, CTRC, RNFT2, XRRA1, TMPRSS11B,
C4BPB, HOGA1, AICDA, RPS24P12, ZNF286A, MDS2, MMS22L, PIGR, LIX1, LYL1, IKZF3, NANOG, ANKRD44, SLC25A45, UCP2, C1orf167, ZNF66, MEFV, AP1S3, LINC02898, CYP1A2, SACK1F, ADNP, CTD-3131K8.1, LSM12,
ARGFXP2, LECT2, TOGARAM2, PTBP2, CABP4, TRIM73, RP11-668G10.2, GFI1B, RP1-76C18.1, FYB2, FOXL2NB, PNLIPRP1, DUOX2, PRRG4, NOTO, C9orf78, ST6GALNAC1, RP11-526A4.1, PTPN7, MYPN, ERVMER34-1, PRDX2, GLRA1, OCLN, MORF4L1,
PRDM7, RP11-153I24.5, ITK, HAUS8, EPB42, INSL6, ARID2, PNPLA1, CIROZ, KCNA7, PSME1, MCM8, CLN3, GSG1, LXN, NUGGC, RP11-286N22.8, MT1H, RP4-630J13.1, TRIM72, FANCD2, SPTA1, PCBD2, CLCN3P1, GALR1,
SYNE3, ACSM2B, MZB1, RFC4, NAT16, MEIOC, RP11-203I2.2, DAAM1, DSG3, HAMP, METTL21EP, PIK3CG, DHX33, FCRL2, BPGM, ESCO2, DFFB, TMEM154, AC008072.1, FAM76A, C2CD4A, HSD17B2, TCTN2, CPN2, CFAP97D1,
NBPF14, RP11-515E23.1, NMNAT1, SLC37A2, SLFN13, TRA2A, GCNT1P2, SRSF3, RP11-644F5.10, ZIM2, KPLCE, UGT1A7, GHR, ARL17A, H1-1, ARHGAP15, CHP1, FMO5, MPP4, ANKRD20A19P, RREB1, RP1-228P16.7, RP11-809N15.3, RP1-217P22.2, FAM227A,
LDHBP1, CHP2, KLHL33, PLEK2, MRPS17P1, KLRD1, GGT6, ZNF99, LDHAL6CP, ZNF814, RP11-762H8.2, NHSL1, AP006285.1, AP006285.2, CSNK1A1, FCAR, IDO2, L3MBTL3, REST, SLC22A25, KCNE1, CASP14, CA5A, ENO1, EFHC1,
AKR1D1, NDE1P2, ZNF793, IAH1, G6PC1, CCDC198, ZNF774, PTGIR, RNF222, CTC-281F24.3, RFX2, CTD-3057O21.1, TNFAIP8, CXADR, SIGLEC10, GYPB, CLEC4C, DMRTA2, FBXO48, NECTIN4, KCNJ5, ADH4, HTN3, HELB, SMG1P4
